Gene set: NLRX1
Species: Homo sapiens
Database: Harmonizome dataset Pathway Commons Protein-Protein Interactions
Description: NLR family member X1. The protein encoded by this gene is a member of the NLR family and localizes to the outer mitochondrial membrane. The encoded protein is a regulator of mitochondrial antivirus responses. Three transcript variants encoding the same protein have been found for this gene. [provided by RefSeq, Aug 2013] (NCBI Entrez Gene Database, 79671)
Link: http://www.ncbi.nlm.nih.gov/gene/79671
Set type: interacting protein
Association: protein-protein associations from low-throughput or high-throughput protein-protein interaction data
Measurement: association by data aggregation

Genes (286):
ACSL1, ACSL3, ACSL4, AFG3L2, AGPS, AIFM1, AKAP8L, ALDH3A2, AMOTL2, APMAP, ARFGEF1, ARFGEF2, ARL8B, ARSB, ASPM, ATAD3A, ATAD3B, ATP1A1, ATP1B3, ATP2A2, ATP2B4, ATP5F1A, ATP5F1B, ATP5F1C, ATP5PB,
ATP5PO, ATR, AUP1, B3GNT1, BCAP31, CAD, CANX, CAPRIN1, CAVIN1, CAVIN3, CCDC47, CCNC, CDIPT, CDK19, CEP170, CERS1, CIP2A, CLCC1, CLGN, CLPB, CLPTM1, CLPX, CNMD, COMT, COPA,
COPB1, COPB2, CSPP1, CSTF1, CYB5R3, CYP51A1, DDB1, DDOST, DDX20, DENR, DHCR7, DHRS7, DHRS7B, DNAJA1, DNAJA2, DNAJB12, DOCK7, DPM1, DYNC1H1, DYNC1I2, DYNC1LI1, DYNC1LI2, EMD, EPHX1, ERBIN,
ESYT1, ESYT2, FAF2, FANCD2, FAR1, FASTKD5, FDFT1, GCN1, GDPD1, GHITM, GLUD1, GNPAT, GOLGA2, GPAT4, HACD3, HADHA, HAUS6, HAX1, HEATR1, HECTD1, HLA-C, HM13, HSD17B12, HSPA1B, HSPA8,
HSPD1, HUWE1, HYOU1, IFIH1, IK, IKBKB, IKBKG, IKZF2, IL4R, IPO7, IPO8, IQCE, IRAK1, IRAK2, KIF25, KLHDC2, KNDC1, KPNA2, LETM1, LMAN2, LMBR1, LMNA, LMO7, LPCAT1, LRPPRC,
LRRC59, MAVS, MAX, MDN1, MED12, MED13, MED13L, MED14, MED15, MED16, MED17, MED20, MED23, MED24, MED25, MED26, MED27, MED29, MED4, MED8, MED9, MFGE8, MICALL2, MIPEP, MLH3,
MOGS, MON2, MTDH, MTX1, MYC, NAV2, NCLN, NDUFS2, NDUFS3, NFXL1, NIPSNAP1, NOMO1, NOP58, NRXN3, NSDHL, NUP205, NUP210, NUP93, OSBPL8, PABIR2, PDZD2, PGAM5, PGRMC1, PGRMC2, PHGDH,
PIKFYVE, POLR2A, POLR2B, PPP6C, PPT1, PRDX3, PRKAR2A, PRKDC, PSMC6, PTGES2, PTOV1, PTPN1, PTPN14, PYCR2, RAB11A, RAB11FIP5, RAB14, RAB2A, RAB4A, RAB5B, RAB5C, RAB6A, RAB7A, RAB8A, RAD23B,
RAI14, RCOR3, RDH11, RDH13, RFC3, RIGI, RIMS2, RIN3, RNF135, ROBO2, RPL14, RPL3, RPN1, RTN4, RUVBL1, SACM1L, SARM1, SCAMP3, SCCPDH, SCFD1, SCO2, SDK1, SEC22B, SEC31B, SEC61A1,
SLC25A3, SLC25A5, SLC3A2, SLC7A5, SMC1A, SMC3, SPAG5, SPATA31E1, SPEG, SPNS1, SPTLC1, SPTLC2, SRP68, SRP72, SRPRB, STT3A, STT3B, SUCLA2, TBC1D15, TBCD, TFRC, TIMM50, TM9SF4, TMED9, TMEM161A,
TMX1, TNPO1, TOMM70, TOR1AIP1, TRAF3, TRAF6, TRAFD1, TRAP1, TRIM25, TRIM28, TRIP13, TTI1, TTN, TUBA1B, TUBA1C, TUBA4A, TUBB4B, TUFM, TUT4, UBA52, UBE3C, UNC45A, VAC14, VAT1, VCP,
WRNIP1, XDH, XPO1, XPO5, XYLT1, YME1L1, YWHAB, YWHAE, YWHAG, YWHAQ, YWHAZ
